Organism: Homo sapiens
Source: miEAA, NPInter mature

microRNAs (2):
hsa-miR-339-5p hsa-miR-139-3p

microRNA set: NONHSAG030770
